cellular response to carbon dioxide
Nakaseomyces glabratus CBS 138, Gene Ontology annotations

Any process that results in a change in state or activity of a cell (in terms of movement, secretion, enzyme production, gene expression, etc.) as a result of a carbon dioxide (CO2) stimulus.

Identifier: GO:0071244
Parent terms: is a response to carbon dioxide; is a cellular response to oxygen-containing compound
Aspect: biological process
Evidence codes: IMP mutant phenotype

Genes annotated directly (1):
- CST6 (Cst6p): acts upstream of or within, IMP PMID:22727373
